Organism: Canis lupus familiaris
Source: Gene Ontology annotations
Aspect: molecular function
Evidence codes: IEA electronic annotation

Genes annotated directly (2):
- IL13RA1: enables, IEA
- IL4R: enables, IEA

GO term: interleukin-13 receptor activity
Combining with interleukin-13 and transmitting the signal from one side of the membrane to the other to initiate a change in cell activity.
Identifier: GO:0016515
Synonyms: IL-13 receptor activity; IL-13R
Parent terms: is a cytokine receptor activity
